Organism: Rattus norvegicus
Source: Rat Genome Database disease ontology annotations
Evidence codes: ISO sequence orthology; ISS sequence or structural similarity

Genes annotated directly (2):
- Myo1c (myosin 1C): ISO from ClinVar PMID:25741868
- Ywhae (tyrosine 3-monooxygenase/tryptophan 5-monooxygenase activation protein, epsilon): ISO from ClinVar PMID:25741868; ISS from MouseDO

Genes annotated directly: ISS from MouseDO (4):
Dph1, Hic1, Mnt, Pafah1b1

Disease: Miller-Dieker lissencephaly syndrome
A syndrome characterized by classical lissencephaly and distinct facial features and has material basis in submicroscopic deletions of 17p13.3, including the LIS1 gene.
Identifier: DOID:0060469
Synonyms: chromosome 17p13.3 deletion syndrome; MDCR; MDLS; MDS; MDS chromosome 17p13.3 deletion syndrome; Miller-Dieker lissencephaly
Parent terms: is a lissencephaly; is a autosomal dominant disease; is a chromosomal deletion syndrome
